# BLK (BLK proto-oncogene, Src family tyrosine kinase)

Organism: Homo sapiens
Source: KEA3, HIPPIE library
Content: binding partners from HIPPIE

Interacting proteins (61):
GLRA2 CD79A HSP90AA1 ATP5F1B CCDC33 ATP5MK FLT3 ATP5F1E EGFR STAT3 GAB1 PLCG2 ERBB2 UBE3A SYCP3 BCAS2 CYTIP PKM EEF1E1 KIT GNG12 ATP5MG ATP5PD ATP5F1C HEXIM1
AR BCL2L1 LARP7 RNASE3 ATP5ME BCL2 ATP5PF GLYR1 HSP90B1 CD79B ATP5PB SNRPD1 ATP5F1A FBXO7 PHB2 SENP1 FCGR2A CAMK1 EDEM2 EEF2 ATP5F1D GAPDH A4GNT SCGB1A1 CBL
HSP90AB1 ANKRD54 SLC30A4 APBB3 MET ATP5PO CTR9 EFS BCR ATP5MF FCGR2B
